increased susceptibility to fungal infection
Mus musculus, Mouse Genome Informatics, Mammalian Phenotype annotations of single-gene genotypes

greater likelihood that an organism will develop ill effects from infection by a yeast or mold, or from components of, or toxins produced by, these organisms

Identifier: MP:0005399
Synonyms: decreased resistance to fungal infection; decreased resistance to mold infection; decreased resistance to yeast infection; increased susceptibility to mold infection; increased susceptibility to yeast infection
Parent terms: is a increased susceptibility to infection; is a abnormal susceptibility to fungal infection

Genes whose perturbation gives this phenotype (25):
- Aire (autoimmune regulator): Aire<tm1Ptsn>/Aire<tm1Ptsn> PMID:21182094
- Akna (AT-hook transcription factor): Akna<tm1Mak>/Akna<tm1Mak> PMID:21606955; Akna<tm2Mak>/Akna<tm2Mak> PMID:21606955
- Camp (cathelicidin antimicrobial peptide): Camp<tm1Rlg>/Camp<tm1Rlg> PMID:23670560
- Card9 (caspase recruitment domain family, member 9): Card9<tm1Jrld>/Card9<tm1Jrld> PMID:16862125
- Ccr1 (C-C motif chemokine receptor 1): Ccr1<tm1Gao>/Ccr1<tm1Gao> PMID:9166425
- Ccr5 (C-C motif chemokine receptor 5): Ccr5<tm1Kuz>/Ccr5<tm1Kuz> PMID:10528159
- Cebpb (CCAAT/enhancer binding protein beta): Cebpb<tm1Vpo>/Cebpb<tm1Vpo> PMID:7744000
- Cers3 (ceramide synthase 3): Cers3<tm1.1Rsnd>/Cers3<tm1.1Rsnd> PMID:22038835
- Clec4e (C-type lectin domain family 4, member e): Clec4e<tm1.1Cfg>/Clec4e<tm1.1Cfg> PMID:18490740
- Clec4n (C-type lectin domain family 4, member n): Clec4n<tm1.2Mgne>/Clec4n<tm1.2Mgne> PMID:24343653; Clec4n<tm1Yiw>/Clec4n<tm1Yiw> PMID:24343653
- Clec7a (C-type lectin domain family 7, member a): Clec7a<tm1Gdb>/Clec7a<tm1Gdb> PMID:17159984; Clec7a<tm1Yiw>/Clec7a<tm1Yiw> PMID:17159982; Clec7a<tm1Gdb>/Clec7a<tm1Gdb> PMID:22038916
- Csf2 (colony stimulating factor 2 (granulocyte-macrophage)): Csf2<tm1Ard>/Csf2<tm1Ard> PMID:8202532
- Defb3 (defensin beta 3): Defb3<tm1Xen>/Defb3<tm1Xen> PMID:23670560
- Fut2 (fucosyltransferase 2): Fut2<tm1Sdo>/Fut2<tm1Sdo> PMID:15213174
- Git2 (GIT ArfGAP 2): Git2<tm1Hsb>/Git2<tm1Hsb> PMID:16715100
- Gpr34 (G protein-coupled receptor 34): Gpr34<tm1.1Shbg>/Gpr34<tm1.1Shbg> PMID:21097509
- Il22 (interleukin 22): Il22<tm1.1Lex>/Il22<tm1.1Lex> PMID:22038916
- Il6 (interleukin 6): Il6<tm1Poli>/Il6<tm1Poli> PMID:8666893
- Jdp2 (Jun dimerization protein 2): Jdp2<tm1Aki>/Jdp2<tm1Aki> PMID:23200825
- Mpo (myeloperoxidase): Mpo<tm1Mae>/Mpo<tm1Mae> PMID:10085024; Mpo<tm1Lus>/Mpo<tm1Lus> PMID:11181641
- Ncf2 (neutrophil cytosolic factor 2): Ncf2<tm1b(EUCOMM)Wtsi>/Ncf2<tm1b(EUCOMM)Wtsi> PMID:28471497
- Plau (plasminogen activator, urokinase): Plau<tm1Mlg>/Plau<tm1Mlg> PMID:8621764
- Psme3 (proteaseome (prosome, macropain) activator subunit 3 (PA28 gamma, Ki)): Psme3<tm1Jjm>/Psme3<tm1Jjm> PMID:15004203
- Ptx3 (pentraxin related gene): Ptx3<tm1Mant>/Ptx3<tm1Mant> PMID:12432394
- Tnf (tumor necrosis factor): Tnf<tm1Ljo>/Tnf<tm1Ljo> PMID:9223320; Tnf<tm1Ljo>/Tnf<+> PMID:9223320
